GO term: centrosome-templated microtubule nucleation
Species: Gallus gallus
Database: Gene Ontology annotations
Description: The 'de novo' formation of a microtubule, in which tubulin heterodimers form metastable oligomeric aggregates from the centrosome.
Identifier: GO:0090222
Parent terms: is a microtubule nucleation by microtubule organizing center
Aspect: biological process
Evidence codes: IBA biological aspect of ancestor; IEA electronic annotation

Genes annotated directly (2):
- CEP192 (centrosomal protein 192): involved in, IEA
- NIN (ninein): involved in, IBA
